Organism: Rattus norvegicus
Source: Gene Ontology annotations
Aspect: biological process
Evidence codes: IBA biological aspect of ancestor; IEA electronic annotation; ISO sequence orthology

Genes annotated directly (3):
- Klrd1 (killer cell lectin like receptor D1): involved in, IBA; ISO
- Klrc2 (killer cell lectin like receptor C2): involved in, ISO
- Tyrobp (transmembrane immune signaling adaptor Tyrobp): involved in, IEA; ISO

Genes annotated directly: involved in, IBA (5):
- Klri2 (killer cell lectin-like receptor family I member 2)
- Klrh1 (killer cell lectin-like receptor subfamily H, member 1)
- Klrc1 (killer cell lectin like receptor C1)
- Klri1 (killer cell lectin-like receptor family I member 1)
- Klre1 (killer cell lectin like receptor E1)

Further genes annotated to more specific terms (38):
- AABR07028902.1
- Arl8b (ARF like GTPase 8B)
- Cd2 (Cd2 molecule)
- Cd226 (CD226 molecule)
- Cebpg (CCAAT/enhancer binding protein gamma)
- Coro1a (coronin 1A)
- ENSRNOG00000066949
- Fcgr3a (Fc gamma receptor 3A)
- Grb2 (growth factor receptor bound protein 2)
- Gzmb (granzyme B)
- H60al (histocompatibility 60a like)
- Hcst (hematopoietic cell signal transducer)
- Il18 (interleukin 18)
- Kctd9 (potassium channel tetramerization domain containing 9)
- Kif5b (kinesin family member 5B)
- Kir3dl1 (killer cell immunoglobulin like receptor, three Ig domains and long cytoplasmic tail 1)
- Klrk1 (killer cell lectin like receptor K1)
- LOC102553861 (granzyme-like protein 1-like)
- LOC120093164 (retinoic acid early-inducible protein 1-gamma-like)
- Lyst (lysosomal trafficking regulator)
- Mill1 (MHC I like leukocyte 1)
- Nectin2 (nectin cell adhesion molecule 2)
- Nfkbiz (NFKB inhibitor zeta)
- Nkg7
- Pik3cb (phosphatidylinositol-4,5-bisphosphate 3-kinase, catalytic subunit beta)
- Pik3r1 (phosphoinositide-3-kinase regulatory subunit 1)
- Plekhm2 (pleckstrin homology and RUN domain containing M2)
- Prdx1 (peroxiredoxin 1)
- Ptpn6 (protein tyrosine phosphatase, non-receptor type 6)
- Pvr (PVR cell adhesion molecule)
- Rab27a (RAB27A, member RAS oncogene family)
- Raet1l (retinoic acid early transcript 1L)
- Raet1ll1 (retinoic acid early transcript 1L like 1)
- Rnf19b (ring finger protein 19B)
- Stx11 (syntaxin 11)
- Unc13d (unc-13 homolog D)
- Vamp7 (vesicle-associated membrane protein 7)
- Vav1 (vav guanine nucleotide exchange factor 1)

GO term: natural killer cell mediated immunity
The promotion of an immune response by natural killer cells through direct recognition of target cells or through the release of cytokines.
Identifier: GO:0002228
Synonyms: NK cell mediated immunity
Parent terms: is a lymphocyte mediated immunity; is a innate immune response
Child terms with annotated genes: natural killer cell mediated immune response to tumor cell (1); natural killer cell mediated cytotoxicity (39)
